P-TEFb complex
Homo sapiens, Gene Ontology annotations

A dimeric positive transcription elongation factor complex b that comprises a cyclin-dependent kinase containing the catalytic subunit, Cdk9, and a regulatory subunit, cyclin T.

Identifier: GO:0070691
Parent terms: is a cyclin/CDK positive transcription elongation factor complex
Aspect: cellular component
Evidence codes: IDA direct assay

Genes annotated directly (2):
- CCNT1 (cyclin T1): part of, IDA PMID:18483487; IDA PMID:28431135; IDA PMID:29849146; IDA PMID:30134174
- CDK9 (cyclin dependent kinase 9): part of, IDA PMID:18483487; IDA PMID:30134174
